Organism: Macaca mulatta
Source: Gene Ontology annotations
Aspect: biological process
Evidence codes: IEA electronic annotation

Genes annotated directly: involved in, IEA (4):
ASIP OPN3 RAPGEF2 WNT5A

GO term: negative regulation of melanin biosynthetic process
Any process that stops, prevents, or reduces the frequency, rate or extent of the chemical reactions and pathways resulting in the formation of melanin.
Identifier: GO:0048022
Synonyms: down regulation of melanin biosynthetic process; down-regulation of melanin biosynthetic process; downregulation of melanin biosynthetic process; negative regulation of melanin anabolism; negative regulation of melanin biosynthesis; negative regulation of melanin formation
Parent terms: is a regulation of melanin biosynthetic process; is a negative regulation of secondary metabolite biosynthetic process
Regulates: negatively regulates melanin biosynthetic process
